Organism: Mus musculus (genes given as human orthologs)
Source: Harmonizome dataset MPO Gene-Phenotype Associations
Set type: phenotype
Association: gene-phenotype associations from phenotyping studies of knockout mice
Measurement: association by various assays depending on phenotype

Genes (11):
AKR1B1, BBS4, CASR, LONRF3, MTA3, SLC12A1, SLC20A2, SLC2A9, TRIM45, TRMT10A, XK

Gene list: increased circulating magnesium level
Link: http://www.informatics.jax.org/searches/Phat.cgi?id=MP:0010092
